Kinase: PIK3CD (phosphatidylinositol-4,5-bisphosphate 3-kinase catalytic subunit delta)
Species: Homo sapiens
Database: KEA3, GTEx.coexp library
Content: genes co-expressed with the kinase across GTEx samples

Co-expressed genes (300):
ACAP1, ADAM8, ADGRE2, ADGRE3, AIF1, AIM2, AKNA, ALOX5, ANKRD44, AOAH, AP5B1, APBB1IP, APOBEC3A, APOBEC3D, APOBEC3G, APOBR, ARAP1, ARHGAP15, ARHGAP25, ARHGAP30, ARHGAP4, ARHGAP45, ARHGAP9, ARHGDIB, ARID3A,
ARL11, ARPC1B, ARRB2, ATG16L2, BATF, BIN2, BTK, C16orf54, C19orf38, C5AR2, CARD8-AS1, CARD9, CASP1, CASP8, CCR1, CCR2, CD180, CD300A, CD300LF, CD33, CD37, CD52, CD53, CD86, CDC42SE1,
CEACAM21, CEACAM3, CERKL, CFP, CGAS, CKLF, CLEC4A, CNPY3, CORO1A, CORO7, COTL1, CR1, CRLF3, CSF2RA, CSF2RB, CSK, CTSS, CXorf38, CYB5R4, CYBA, CYBB, CYBC1, CYTH4, DCP2, DEF6,
DENND1C, DOCK2, DOCK8, DOK1, DOK3, DPEP2, EFHD2, EVI2B, FCGR2A, FERMT3, FFAR2, FGD3, FGR, FMNL1, FPR2, FRAT2, FYB1, GAPT, GIMAP2, GMFG, GMIP, GPR132, GPR141, GPR65, GPSM3,
GRAP, GRAP2, GRB2, GRK2, GRK6, H3-3A, HBB, HCG27, HCK, HCLS1, HLA-B, HLA-C, HSH2D, ICAM3, IFNAR2, IGFLR1, IGSF6, IKZF1, IL10RB, IL12RB1, IL17RA, IL18RAP, IL27RA, IL2RG, INPP5D,
IRF2, ISG20, ITGAL, ITGAM, ITGAX, ITGB2, ITGB2-AS1, JAK3, JAML, LAPTM5, LAT2, LCK, LCP1, LCP2, LILRA1, LILRA2, LILRA6, LILRB1, LILRB2, LILRB3, LIMD2, LINC00426, LINC00528, LINC00861, LINC00877,
LINC00954, LINC01215, LINC01410, LINC02908, LITAF, LPAR2, LRRC25, LSP1, LST1, LTB, LY86, LYN, MCTP2, MEFV, MFNG, MICB, MIR3667HG, MOB3A, MSL3, MX2, MXD3, MYD88, MYO1F, MYO1G, NAPSB,
NCF1, NCF1B, NCF1C, NCF2, NCF4, NCKAP1L, NFAM1, NFE2, NLRC3, NLRC5, NLRP12, NMI, NRROS, OSCAR, P2RY13, P2RY8, PARVG, PATL2, PDE6G, PELATON, PFKFB4, PGS1, PIK3AP1, PIK3CD-AS1, PIK3CG,
PIK3R5, PILRA, PLCB2, PLCG2, PLEK, PLXNC1, POU2F2, PPM1M, PSMB10, PSMB8-AS1, PSMB9, PSTPIP1, PTAFR, PTPN22, PTPN6, PTPRC, PTPRCAP, RAC2, RASAL3, RASGRP4, RGS19, RHOG, RHOH, RIN3, RINL,
RIPOR2, RNASET2, RNF149, RNF166, RPS6KA1, RUBCNL, S100Z, S1PR4, SAMSN1, SASH3, SCIMP, SCLT1, SCML4, SELPLG, SHKBP1, SIGLEC10, SIGLEC14, SIGLEC5, SIGLEC7, SIGLEC9, SIPA1, SIRPB1, SIRPB2, SIT1, SLA,
SLAMF6, SLC12A9, SMAP2, SNX11, SNX20, SORL1, SOWAHD, SP110, SP140, SPI1, ST20, ST3GAL2, ST8SIA4, STK10, STK17B, STK4, SYK, TAGAP, TASL, TBC1D10C, TBXAS1, THEMIS2, TIPE2, TLR1, TLR6,
TLR9, TNFRSF10C, TNFRSF9, TNFSF13B, TNFSF8, TRAF3IP3, TREML2, TRIM21, TRIM25, TSPOAP1-AS1, TYK2, TYROBP, UBASH3A, UNC13D, UNC93B1, VASP, VAV1, VIM-AS1, WAS, WIPF1, XPO6, ZBP1, ZC3H12D, ZDHHC18, ZNF101
